PMC312742__F9
Homo sapiens, Harmonizome dataset PFOCR Pathway Figure Associations 2024

Role of E2F1 in the DNA damage response (Pathway Figure Optical Character Recognition, )

Study: PMC312742
Link: https://pfocr.wikipathways.org/figures/PMC312742__F9.html
Set type: pathway
Association: protein-pathway associations extracted from figures in published literature
Measurement: association by literature curation

Genes (7):
- ATM (ATM serine/threonine kinase)
- ATR (ATR checkpoint kinase)
- CDK4 (cyclin dependent kinase 4)
- E2F1 (E2F transcription factor 1)
- E2F2 (E2F transcription factor 2)
- E2F3 (E2F transcription factor 3)
- MDM2 (MDM2 proto-oncogene)
